Organism: Homo sapiens
Source: Enrichr library HuBMAP ASCTplusB augmented 2022
Set type: marker genes of a cell type
Resource: https://hubmapconsortium.github.io/ccf-asct-reporter/

Genes (103):
- FAM20A (FAM20A golgi associated secretory pathway pseudokinase)
- NUBP1 (NUBP iron-sulfur cluster assembly factor 1, cytosolic)
- PPP1R11 (protein phosphatase 1 regulatory inhibitor subunit 11)
- MOB3A (MOB kinase activator 3A)
- HIGD2A (HIG1 hypoxia inducible domain family member 2A)
- CTSB (cathepsin B)
- TAPBP (TAP binding protein)
- HLA-E (major histocompatibility complex, class I, E)
- LCP2 (lymphocyte cytosolic protein 2)
- FCGR2C (Fc gamma receptor IIc (gene/pseudogene))
- VSIG4 (V-set and immunoglobulin domain containing 4)
- C1QC (complement C1q C chain)
- MS4A4A (membrane spanning 4-domains A4A)
- MS4A7 (membrane spanning 4-domains A7)
- FGL2 (fibrinogen like 2)
- ANKRD13C-DT (ANKRD13C divergent transcript)
- PRKCB (protein kinase C beta)
- MRC1 (mannose receptor C-type 1)
- TYROBP (transmembrane immune signaling adaptor TYROBP)
- NCKAP1L (NCK associated protein 1 like)
- PLEK (pleckstrin)
- CD180 (CD180 molecule)
- IGSF6 (immunoglobulin superfamily member 6)
- AIF1 (allograft inflammatory factor 1)
- WDFY4 (WDFY family member 4)
- LYVE1 (lymphatic vessel endothelial hyaluronan receptor 1)
- PLAUR (plasminogen activator, urokinase receptor)
- MS4A14 (membrane spanning 4-domains A14)
- MRPL24 (mitochondrial ribosomal protein L24)
- CD163 (CD163 molecule)
- LILRA1 (leukocyte immunoglobulin like receptor A1)
- TICAM1 (TIR domain containing adaptor molecule 1)
- CIAO2B (cytosolic iron-sulfur assembly component 2B)
- MAN2B1 (mannosidase alpha class 2B member 1)
- IGF1 (insulin like growth factor 1)
- DCTD (dCMP deaminase)
- LRRC25 (leucine rich repeat containing 25)
- GRN (granulin precursor)
- C7 (complement C7)
- TMEM179B (transmembrane protein 179B)
- MGST2 (microsomal glutathione S-transferase 2)
- SPI1 (Spi-1 proto-oncogene)
- APOL2 (apolipoprotein L2)
- CSF1R (colony stimulating factor 1 receptor)
- FCGR2B (Fc gamma receptor IIb)
- TRAF3IP3 (TRAF3 interacting protein 3)
- MPEG1 (macrophage expressed 1)
- FCGR3A (Fc gamma receptor IIIa)
- MYD88 (MYD88 innate immune signal transduction adaptor)
- RGS1 (regulator of G protein signaling 1)
- SLC11A1 (solute carrier family 11 member 1)
- IFI30 (IFI30 lysosomal thiol reductase)
- G6PC3 (glucose-6-phosphatase catalytic subunit 3)
- CD93 (CD93 molecule)
- GPR34 (G protein-coupled receptor 34)
- SIGLEC9 (sialic acid binding Ig like lectin 9)
- GM2A (ganglioside GM2 activator)
- LILRB1 (leukocyte immunoglobulin like receptor B1)
- MSR1 (macrophage scavenger receptor 1)
- DNAJC4 (DnaJ heat shock protein family (Hsp40) member C4)
- GSTK1 (glutathione S-transferase kappa 1)
- SUMF2 (sulfatase modifying factor 2)
- DAGLB (diacylglycerol lipase beta)
- LGMN (legumain)
- MNDA (myeloid cell nuclear differentiation antigen)
- CHMP4A (charged multivesicular body protein 4A)
- C1QB (complement C1q B chain)
- IFNGR1 (interferon gamma receptor 1)
- CST3 (cystatin C)
- CD80 (CD80 molecule)
- MS4A6A (membrane spanning 4-domains A6A)
- VKORC1 (vitamin K epoxide reductase complex subunit 1)
- C1QA (complement C1q A chain)
- CD68 (CD68 molecule)
- LILRB4 (leukocyte immunoglobulin like receptor B4)
- ETHE1 (ETHE1 persulfide dioxygenase)
- HK3 (hexokinase 3)
- SASH3 (SAM and SH3 domain containing 3)
- LY86 (lymphocyte antigen 86)
- DECR1 (2,4-dienoyl-CoA reductase 1)
- TRIM21 (tripartite motif containing 21)
- OCEL1 (occludin/ELL domain containing 1)
- PTPRC (protein tyrosine phosphatase receptor type C)
- HCK (HCK proto-oncogene, Src family tyrosine kinase)
- PREX2 (phosphatidylinositol-3,4,5-trisphosphate dependent Rac exchange factor 2)
- LILRB2 (leukocyte immunoglobulin like receptor B2)
- PLSCR1 (phospholipid scramblase 1)
- SPARCL1 (SPARC like 1)
- CSF3R (colony stimulating factor 3 receptor)
- IGSF21 (immunoglobin superfamily member 21)
- FCN1 (ficolin 1)
- PARVG (parvin gamma)
- F13A1 (coagulation factor XIII A chain)
- DHPS (deoxyhypusine synthase)
- ADORA3 (adenosine A3 receptor)
- PRELP (proline and arginine rich end leucine rich repeat protein)
- P2RY13 (purinergic receptor P2Y13)
- COLEC12 (collectin subfamily member 12)
- IFI27L2 (interferon alpha inducible protein 27 like 2)
- CTSL (cathepsin L)
- NSMCE2 (NSE2 SUMO ligase component of SMC5/6 complex)
- MRPS28 (mitochondrial ribosomal protein S28)
- CLEC5A (C-type lectin domain containing 5A)

Gene list: macrophage - Pancreas
